Organism: Mus musculus
Source: Alliance of Genome Resources disease annotations
Evidence codes: IEA electronic annotation; TAS traceable author statement

Associated genes (6):
- Icam1 (intercellular adhesion molecule 1): marker via orthology, IEA based on ICAM1 (Hsa)
- Vegfa (vascular endothelial growth factor A): marker via orthology, IEA based on VEGFA (Hsa)
- Il2 (interleukin 2): implicated via orthology, IEA based on IL2 (Hsa)
- Col17a1 (collagen, type XVII, alpha 1): implicated, TAS (Col17a1<tm1Tiin>) PMID:25310407
- Ccl26 (C-C motif chemokine ligand 26): marker via orthology, IEA based on CCL26 (Hsa)
- F2 (coagulation factor II): marker via orthology, IEA based on F2 (Hsa)

Disease: bullous pemphigoid
A pemphigoid that is characterized by large blisters.
Identifier: DOID:8506
Synonyms: autoimmune bullous skin disease
Parent terms: is a pemphigoid
